catecholamine metabolic process (GO:0006584)
Homo sapiens, miEAA, GO Annotations indirect mature

microRNAs (31):
- hsa-miR-122-5p
- hsa-miR-1257
- hsa-miR-1277-5p
- hsa-miR-145-5p
- hsa-miR-148b-3p
- hsa-miR-190a-3p
- hsa-miR-223-5p
- hsa-miR-297
- hsa-miR-3065-5p
- hsa-miR-32-5p
- hsa-miR-320a-3p
- hsa-miR-335-5p
- hsa-miR-3529-3p
- hsa-miR-3924
- hsa-miR-4501
- hsa-miR-4517
- hsa-miR-493-5p
- hsa-miR-495-3p
- hsa-miR-5011-5p
- hsa-miR-511-3p
- hsa-miR-5579-5p
- hsa-miR-5580-3p
- hsa-miR-5583-3p
- hsa-miR-567
- hsa-miR-5688
- hsa-miR-6867-5p
- hsa-miR-7-1-3p
- hsa-miR-7-2-3p
- hsa-miR-9-5p
- hsa-miR-92a-3p
- hsa-miR-92b-3p
